snowflake vitreoretinal degeneration
Caenorhabditis elegans, Alliance of Genome Resources disease annotations

An eye degenerative disease characterized by fibrillar degeneration of the vitreous humor, early-onset cataract, minute crystalline deposits in the neurosensory retina, and retinal detachment that has material basis in heterozygous mutation in KCNJ13 on chromosome 2q37.1.

Identifier: DOID:0111570
Synonyms: snowflake degeneration in hereditary vitreoretinal degeneration; SVD; vitreoretinal degeneration, Snowflake type
Parent terms: is a autosomal dominant disease; is a retinal degeneration; is a eye degenerative disease
Evidence codes: IEA electronic annotation

Associated genes (1):
- irk-3 (IRK_C domain-containing protein;Inward rectifier potassium channel C-terminal domain-containing protein): implicated via orthology, IEA based on KCNJ13 (Hsa)
